TMEM117 (Homo sapiens): relations recorded in MSigDB transcription factor motif sets

TMEM117 has its expression controlled by ALX1; CBFA2T2; CBFA2T3; GFI1; LEF1; MEF2A; RUNX1; TBP; TRAF4; VSX1.